Structure: digit dermis
Species: Mus musculus
Database: Alliance of Genome Resources curated wild-type expression
Identifier: EMAPA:36387
Parent terms: part of digit skin
Child terms with annotated genes: hindlimb digit dermis (2)
Aspect: anatomical structure

Genes expressed here (1):
- Frem1 (Fras1 related extracellular matrix protein 1): (TS24, RNA in situ) PMID:17240369

Further genes annotated to more specific terms (2):
Col1a1 Pde8b
